Organism: Rattus norvegicus
Source: miEAA, GO Annotations indirect mature

microRNAs (9):
- rno-miR-206-3p
- rno-miR-7a-5p
- rno-miR-1-3p
- rno-miR-499-5p
- rno-miR-7b
- rno-miR-30c-5p
- rno-miR-30a-5p
- rno-miR-320-3p
- rno-miR-133a-5p

microRNA set: positive regulation of cardiac muscle hypertrophy (GO:0010613)
